microRNA set: positive regulation of adenylate cyclase-inhibiting dopamine receptor signaling pathway (GO:1904992)
Species: Homo sapiens
Database: miEAA, GO Annotations indirect mature

microRNAs (7):
hsa-miR-19a-3p, hsa-miR-25-3p, hsa-miR-32-5p, hsa-miR-320a-3p, hsa-miR-346, hsa-miR-92b-3p, hsa-miR-96-5p
